microRNA set: Hpgds
Species: Mus musculus
Database: miEAA, miRTarBase mature

microRNAs (10):
mmu-miR-105, mmu-miR-1971, mmu-miR-1981-5p, mmu-miR-291a-3p, mmu-miR-294-3p, mmu-miR-295-3p, mmu-miR-302a-3p, mmu-miR-302b-3p, mmu-miR-302d-3p, mmu-miR-3105-3p
